Organism: Homo sapiens
Source: Comparative Toxicogenomics Database

Marker or mechanism genes (17):
- ADORA1 (adenosine A1 receptor): PMID 18313046
- NISCH (nischarin): PMID 11486246
- DRD2 (dopamine receptor D2): PMID 10626749, 1724532
- UTS2 (urotensin 2): PMID 16160878
- POMC (proopiomelanocortin): PMID 1676337, 19039989, 2636709
- TAC1 (tachykinin precursor 1): PMID 2445440, 8960879
- CHRM2 (cholinergic receptor muscarinic 2): PMID 11181912
- CYP2D6 (cytochrome P450 family 2 subfamily D member 6 (gene/pseudogene)): PMID 19284319
- PRL (prolactin): PMID 6350720
- CYP1A1 (cytochrome P450 family 1 subfamily A member 1): PMID 26988683
- KNG1 (kininogen 1): PMID 1281941
- PDYN (prodynorphin): PMID 1676337, 6131355, 6716269
- CHRM2A: PMID 12411408
- GNAI2 (G protein subunit alpha i2): PMID 17277016
- CACNA1D (calcium voltage-gated channel subunit alpha1 D): PMID 26831068
- HTR1A (5-hydroxytryptamine receptor 1A): PMID 2207497
- CRH (corticotropin releasing hormone): PMID 6093200

Therapeutic target genes (11):
- EDN1 (endothelin 1): PMID 1309933, 8440307
- AGT (angiotensinogen): PMID 9519251
- GCG (glucagon): PMID 3277781, 3736332, 6542785, 7787496, 9674488
- TRH (thyrotropin releasing hormone): PMID 6350720, 6813757
- GNRH1 (gonadotropin releasing hormone 1): PMID 6350720
- TACR1 (tachykinin receptor 1): PMID 9696263
- NTS (neurotensin): PMID 2326505
- LHB (luteinizing hormone subunit beta): PMID 6350720
- EDN2 (endothelin 2): PMID 1309933
- INS1: PMID 3525850
- EDN3 (endothelin 3): PMID 1309933

Disease: Bradycardia
Identifier: MESH:D001919
